GO term: nephrogenic mesenchyme development
Species: Rattus norvegicus
Database: Gene Ontology annotations
Description: The biological process whose specific outcome is the progression of a nephrogenic mesenchyme from an initial condition to its mature state. This process begins with the formation of nephrogenic mesenchyme and ends with the mature structure. Nephrogenic mesenchyme is the tissue made up of loosely connected mesenchymal cells in the nephron.
Identifier: GO:0072076
Parent terms: is a kidney mesenchyme development; part of nephron development
Child terms with annotated genes: nephrogenic mesenchyme morphogenesis (2)
Aspect: biological process
Evidence codes: ISO sequence orthology

Genes annotated directly (1):
- Foxd1 (forkhead box D1): involved in, ISO

Further genes annotated to more specific terms (2):
Smad4, Bmp7
